Organism: Mus musculus
Source: MSigDB 2026.2.Mm, GO cellular component

Members (22):
- Rab30 (RAB30, member RAS oncogene family)
- C9orf72 (C9orf72, member of C9orf72-SMCR8 complex)
- Map1lc3b (microtubule-associated protein 1 light chain 3 beta)
- Sqstm1 (sequestosome 1)
- Stx17 (syntaxin 17)
- Map1lc3a (microtubule-associated protein 1 light chain 3 alpha)
- Irgm1 (immunity-related GTPase family M member 1)
- Rab39b (RAB39B, member RAS oncogene family)
- Plekhm1 (pleckstrin homology and RUN domain containing M1)
- Rab39
- Ncoa4 (nuclear receptor coactivator 4)
- Plekhm2 (pleckstrin homology and RUN domain containing M2)
- Fth1 (ferritin heavy polypeptide 1)
- H2-Eb2 (histocompatibility 2, class II antigen E beta2)
- Lrrk2 (leucine-rich repeat kinase 2)
- Lamp1 (lysosomal-associated membrane protein 1)
- Pik3c3 (phosphatidylinositol 3-kinase catalytic subunit type 3)
- Lamp2 (lysosomal-associated membrane protein 2)
- Cln3 (CLN3 lysosomal/endosomal transmembrane protein, battenin)
- Ftl1 (ferritin light polypeptide 1)
- H2-Eb1 (histocompatibility 2, class II antigen E beta)
- Gaa (glucosidase, alpha, acid)

Gene list: GOCC_AUTOLYSOSOME
autolysosome
Exact source: GO:0044754
